Organism: Homo sapiens
Source: KEA3, STRING library
Content: functional partners from STRING

Associated proteins (1468):
A1BG A1BG-AS1 ABI1 ABI2 ABI3 ABTB1 ACP1 ACP5 ACTA1 ACTB ACTN1 ACTN2 ACTN3 ACTN4 ADCY2 ADCY4 ADCY5 ADCY6 ADCY7 ADCY8 ADRB2 ADSL AFAP1 AFAP1L2 AGGF1
AGK AGL AGRN AGT AGTR1 AGTRAP AHR AIP AK2 AKAP1 AKAP13 AKAP9 AKT1 AKT2 AKT3 ALB ALG1 ALG11 ALG1L1P ALG1L2 ALG2 AMH AMPD2 AMPH ANAPC2
ANKHD1 ANKRD17 ANKRD52 ANKRD54 ANXA2 ANXA5 AP1B1 AP2A1 AP2A2 AP3B1 APBA2 APBB1IP APC APC2 AR ARAF ARAP1 ARF1 ARF3 ARF4 ARF5 ARF6 ARHGAP27 ARHGAP35 ARHGAP4
ARHGDIA ARHGDIB ARHGDIG ARHGEF1 ARHGEF18 ARHGEF2 ARHGEF28 ARL1 ARL10 ARL11 ARL13B ARL14 ARL15 ARL16 ARL17A ARL17B ARL3 ARL4A ARL4C ARL4D ARL5A ARL5B ARL5C ARL6 ARL8A
ARL8B ARL9 ARPC1A ARPC1B ARPC2 ARRB1 ARRB2 ARRDC1 ARRDC2 ARVCF ATAD2B ATG7 ATP11A ATP2B1 ATP6V0D2 ATP7A ATR ATXN2 ATXN2L AURKA AURKB AURKC AXIN1 AXIN2 AZI2
B2M BANK1 BATF BBX BCAR1 BCL2A1 BCL2L1 BCL2L11 BCL3 BCL6 BCR BDNF BHLHE22 BIRC6 BLK BLNK BMP10 BMP15 BMP2 BMP3 BMP4 BMP5 BMP6 BMP7 BMP8A
BMP8B BPTF BRAF BSN BTK BTN2A2 BTN3A3 BUB1B-PAK6 C1QBP CABIN1 CACNA1A CACNA1B CACNA1E CACNA1S CALM1 CALM3 CALN1 CAMK1 CAMK1D CAMK2A CAMK2B CAMK2D CAMK2G CANX CAP1
CAPN1 CAPZA1 CAPZA2 CAPZB CARD11 CASK CASKIN2 CASP3 CASQ1 CASQ2 CASR CAT CAV1 CAV2 CAV3 CBL CBLB CBLC CCKBR CCNA2 CCND1 CCND3 CCNE1 CCNE2 CD19
CD22 CD244 CD247 CD274 CD28 CD302 CD3D CD3E CD3G CD4 CD40 CD44 CD48 CD5 CD59 CD69 CD79A CD79B CD80 CD84 CD86 CD8A CD8B CDC14A CDC34
CDC42 CDH1 CDH17 CDH2 CDH4 CDH5 CDK1 CDK10 CDK16 CDK17 CDK18 CDK2 CDK2AP1 CDK3 CDK4 CDK5 CDK6 CDKN1A CDKN2A CDKN3 CDON CEACAM1 CEACAM6 CEBPA CEBPD
CELF1 CELF2 CELF3 CELF4 CELF5 CELF6 CERS1 CES2 CFL1 CFL2 CHEK1 CHKA CHKB CHPF CHPF2 CIB1 CIB3 CISH CLCC1 CLCN6 CLCN7 CLIC1 CLIC2 CLIC3 CLIC4
CLIC5 CLIC6 CLIP1 CLIP4 CLPB CNKSR1 CNKSR2 CNOT4 CORO1A CORO1B CPLANE2 CREB1 CREBBP CRK CRKL CSAD CSF1 CSF1R CSGALNACT1 CSN2 CSN3 CSNK2A1 CSNK2B CTDSP1 CTLA4
CTNNB1 CTNND1 CTNND2 CTSB CTSD CTSK CTSS CTTN CUL1 CUL4A CUL4B CUL5 CXCL8 CXCR4 CXXC1 CYBA CYBB CYC1 CYCS CYP19A1 CYTH4 CYTIP DAAM1 DAAM2 DAB1
DAB2 DAG1 DAGLB DAPK3 DBNL DCN DCSTAMP DDX41 DECR1 DELE1 DERA DERL1 DERL2 DERL3 DGKK DHDDS DIAPH1 DIAPH2 DIAPH3 DICER1 DIRAS1 DIRAS2 DIRAS3 DLG1 DLG2
DLG3 DLG4 DLG5 DLGAP1 DMC1 DNAJC27 DNAJC5 DNAJC6 DNASE1L2 DNM2 DNTT DOCK1 DOK1 DOK2 DOK3 DOK4 DOK5 DOK6 DOK7 DOLPP1 DRG1 DSTN DUOX1 DUOX2 DUSP1
DUSP2 DUSP22 DUSP3 DUSP5 DUSP6 DVL1 DVL2 DVL3 DYRK1B E2F1 E2F2 E2F3 E2F4 E2F5 EDEM2 EEF2 EEFSEC EFNA1 EFNA2 EFNA3 EFNA4 EFNA5 EFNB1 EFNB2 EFNB3
EGF EGFLAM EGFR EGR1 EHBP1L1 EIF4E ELAVL1 ELF4 EML3 ENAH ENO1 ENO2 ENO3 ENO4 EP300 EPS15 EPS15L1 EPS8 ERAS ERBB2 ERBB3 ERBB4 ERBIN ERLEC1 ESR1
ESRP1 ETNK1 ETNK2 EYA4 EYS EZR F11R FAM114A2 FAM120A FAM131B FAM174C FAM53B FBXL19 FBXO42 FCGR2B FER FERMT3 FES FGA FGB FGF2 FGG FGR FHDC1 FHL2
FKBP10 FKBP11 FKBP14 FKBP15 FKBP1A FKBP1B FKBP1C FKBP2 FKBP3 FKBP4 FKBP5 FKBP6 FKBP7 FKBP8 FKBP9 FLII FLNA FLOT2 FLT1 FLT4 FMN1 FMN2 FMNL1 FN1 FOS
FOXM1 FOXO1 FOXP3 FRAT1 FRAT2 FRK FRMPD2 FRS2 FRS3 FST FXR1 FYB1 FYN G3BP1 GAB1 GAB2 GAB4 GAD2 GADL1 GAK GALT GAPDH GAST GATA3 GCM2
GDF1 GDF10 GDF11 GDF15 GDF2 GDF3 GDF5 GDF6 GDF7 GDF9 GEM GET3 GIPC1 GIT1 GIT2 GJA1 GJA3 GLI4 GMIP GNAI2 GNAQ GNB1 GNB2 GNG2 GNRH1
GOPC GP6 GPAT2 GPN2 GRAP GRAP2 GRAPL GRB10 GRB2 GRB7 GRID2IP GRIN2A GRIN2B GRIP1 GRIP2 GRK2 GRK6 GSK3A GSK3B GSN GUK1 GYS1 GYS2 H3-7 HACE1
HBEGF HCK HCLS1 HCN3 HCST HDAC1 HDAC10 HDC HELZ2 HERC1 HGF HGS HLA-A HLA-DPA1 HLA-DPB1 HLA-DQA1 HLA-DQA2 HLA-DQB1 HLA-DQB2 HLA-DRA HLA-DRB1 HLA-DRB5 HMCN1 HMCN2 HNRNPK
HOXC12 HPCAL1 HPGDS HPS4 HRAS HSP90AA1 HSP90AB1 HSP90B1 HSPA4 HSPB2 HSPB3 HSPBP1 HSPD1 HSPG2 HUNK HYAL3 ICAM1 IGDCC3 IGF1 IGF1R IGF2 IGHV3-11 IGHV3-15 IGHV3-43D IGHV4-38-2
IGLL5 IKBKG IKZF1 IL10 IL16 IL17RD IL2 IL2RA IL2RG IL3 IL4 IL6 ILK ILKAP IMMT IMPDH1 INF2 INHA INHBA INHBB INHBC INHBE INPP5B INPP5D INPP5E
INPP5J INPP5K INPPL1 INS INS-IGF2 INSR IQGAP1 IRAK4 IRF5 IRF7 IRS1 IRS2 IRS4 ITGA1 ITGA2B ITGA6 ITGA7 ITGAL ITGAM ITGAV ITGB1 ITGB2 ITGB3 ITGB6 ITGB7
ITPKB ITPKC ITSN1 ITSN2 JUN JUP KANK4 KAT2A KCNMA1 KCNN4 KCTD13 KDM6A KDM6B KDM7A KDR KHDRBS1 KHSRP KIAA1549 KIAA1614 KIF11 KIF16B KIF22 KIF27 KIF2A KIF2C
KIF5B KIF7 KIFC1 KIFC2 KIT KITLG KLF16 KNG1 KRAS KSR1 KSR2 LAIR1 LAIR2 LARGE1 LAT LAT2 LATS1 LATS2 LAX1 LCK LCP1 LCP2 LEFTY1 LEFTY2 LGALS4
LILRB1 LILRB3 LIME1 LMAN1L LMNA LNX1 LNX2 LONRF2 LPAR5 LPXN LRCH4 LRFN4 LRG1 LRGUK LRIT1 LRIT3 LRRC26 LRRK1 LSP1 LY9 LYN MAF1 MAGEC2 MAGI3 MAN2B1
MAP1B MAP2K1 MAP2K2 MAP2K4 MAP2K5 MAP2K7 MAP3K15 MAP3K5 MAP3K6 MAP3K8 MAPK1 MAPK10 MAPK11 MAPK12 MAPK13 MAPK14 MAPK15 MAPK3 MAPK4 MAPK6 MAPK7 MAPK8 MAPK9 MAPKAPK2 MAPKAPK3
MAPKAPK5 MARK2 MARK3 MATK MBP MCL1 MED15 MEF2B MEF2D MEGF10 MEGF11 MELK MET MGAM MIB1 MIB2 MINDY3 MKNK2 MLEC MMP1 MMP14 MMP2 MMP9 MOGS MPDZ
MPIG6B MPP3 MPRIP MRAS MRE11 MRPL16 MSN MSTN MT-CO1 MTOR MYC MYD88 MYH10 MYH9 MYLK MYO1B MYO1D MYO1E MYO1F MYO1G MYO9B MYSM1 NACC1 NAPSA NAT10
NCF1 NCF2 NCK1 NCK2 NDOR1 NEDD9 NEK2 NEK6 NEK7 NETO1 NF1 NFATC1 NFKB1 NFKB2 NFKBIA NFKBIE NGF NHERF1 NHERF2 NHERF4 NIM1K NME1-NME2 NME2 NME8 NODAL
NOLC1 NOS3 NOTCH1 NOX1 NPHS1 NPL NR0B2 NRAS NRROS NSF NTF3 NTF4 NUMB NUMBL OCLN OCRL OCSTAMP OPRL1 OS9 P2RX3 P4HB PACRG PADI4 PAF1 PAG1
PAK1 PAK2 PAK3 PAK4 PAK5 PALS1 PAPLN PAPSS1 PARD3 PARD3B PARD6A PARD6B PARD6G PARP10 PARVG PASK PATJ PCBP1 PDCD1 PDCD1LG2 PDCD6 PDE4A PDGFRB PDIK1L PDK1
PDP1 PDP2 PDPK1 PDZD11 PDZD2 PDZD7 PDZK1 PEAK1 PEAR1 PEBP1 PECAM1 PELP1 PEX6 PFN1 PGR PGRMC2 PHKA2 PHKG1 PHLPP2 PI3 PI4K2A PI4K2B PI4KA PI4KB PIDD1
PIGA PIGG PIK3C2A PIK3C2G PIK3CA PIK3CD PIK3CG PIK3R1 PIM1 PIM2 PIM3 PKD1 PKD2 PKLR PKM PKMYT1 PKN1 PKP4 PLA2G4A PLAUR PLCB1 PLCB2 PLCB3 PLCB4 PLCD1
PLCD3 PLCD4 PLCE1 PLCG1 PLCG2 PLCH1 PLCH2 PLCL1 PLCL2 PLCZ1 PLD2 PLEC PLEK PLEKHA7 PLXNA3 PLXNC1 PLXND1 PNCK PNKP PNPLA6 PP2D1 PPEF1 PPEF2 PPM1A PPM1B
PPM1D PPM1E PPM1F PPM1G PPM1K PPM1L PPM1N PPP1CA PPP1CB PPP1CC PPP1R12A PPP1R12C PPP1R13B PPP2CA PPP2CB PPP2R5A PPP2R5B PPP2R5C PPP2R5D PPP2R5E PPP3CA PPP3CB PPP3CC PPP4C PPP5C
PPP5D1P PPP6C PPT1 PPTC7 PRDM10 PRKAA1 PRKAA2 PRKACA PRKACB PRKACG PRKAR1A PRKAR1B PRKAR2A PRKAR2B PRKCD PRKX PRL PSD PSKH1 PSMD9 PSTPIP1 PSTPIP2 PTEN PTGER4 PTGS2
PTH PTK2 PTK2B PTN PTP4A1 PTP4A2 PTP4A3 PTPA PTPN1 PTPN11 PTPN12 PTPN13 PTPN14 PTPN18 PTPN2 PTPN20 PTPN21 PTPN22 PTPN23 PTPN3 PTPN4 PTPN5 PTPN6 PTPN7 PTPN9
PTPRA PTPRB PTPRC PTPRCAP PTPRD PTPRE PTPRF PTPRG PTPRH PTPRJ PTPRK PTPRM PTPRN PTPRN2 PTPRO PTPRQ PTPRR PTPRS PTPRT PTPRU PTPRZ1 PTS PXMP2 PXN QKI
RAB11A RAB11B RAB12 RAB14 RAB25 RAB2A RAB2B RAB39A RAB39B RAB42 RAB4A RAB4B RAB5A RAB7A RAB7B RABGEF1 RABL2A RABL2B RAC1 RAC2 RAC3 RACGAP1 RACK1 RAD51 RAD51B
RAD51C RAD51D RAF1 RALA RALB RALGDS RALGPS2 RALY RAP1A RAP1B RAP2A RAP2B RAP2C RAPGEF1 RAPGEF3 RAPGEF4 RAPGEFL1 RASA1 RASD1 RASD2 RASGRF1 RASGRF2 RASGRP1 RASGRP2 RASGRP3
RASL10A RASL10B RASL11A RASL11B RASL12 RASSF8 RAX RBM15B RBM38 RDX REM1 REM2 REN RERG RERGL RESP18 RET RGS1 RGS10 RGS11 RGS12 RGS13 RGS14 RGS16 RGS17
RGS18 RGS19 RGS2 RGS20 RGS21 RGS3 RGS4 RGS5 RGS6 RGS7 RGS8 RGS9 RHBDL3 RHEB RHEBL1 RHOA RHOB RHOBTB1 RHOBTB2 RHOBTB3 RHOC RHOD RHOF RHOG RHOH
RHOJ RHOQ RHOT1 RHOT2 RHOU RHOV RICTOR RIN3 RIT1 RIT2 RND1 RND2 RND3 RNPEPL1 RPL10 RPL10A RPL10L RPL8 RPS6KA1 RPS6KA4 RPS6KB1 RPS6KB2 RRAD RRAS RRAS2
RRS1 RTCB RTKN S100A8 S100B SAG SAMD5 SAMSN1 SASH1 SASH3 SCARB2 SCIMP SCRIB SDC3 SDK1 SDK2 SEC61B SELL SERPINF2 SETD1A SETD1B SFN SGK1 SGK2 SGK3
SH2B2 SH2D1A SH2D1B SH2D2A SH3BGRL3 SH3BP1 SH3BP2 SH3BP5 SH3PXD2A SHANK1 SHANK2 SHC1 SHC2 SHC3 SHC4 SIAH1 SIAH2 SIL1 SIN3A SIN3B SIT1 SKAP1 SKP1 SLAMF1 SLAMF6
SLAMF7 SLC11A1 SLC11A2 SLC26A3 SLC27A3 SLC27A4 SLC2A1 SLC2A14 SLC2A2 SLC2A3 SLC2A4 SLC2A5 SLC2A7 SLC33A2 SLC45A1 SLC45A2 SLC45A4 SLC67A1 SLC9A3 SLF1 SLITRK2 SLITRK4 SMAD2 SMAD3 SND1
SNN SOCS1 SOCS3 SOS1 SOS2 SOST SP1 SPAG5 SPI1 SPNS3 SPP1 SPRY1 SRC SRCIN1 SRF SSBP2 SSH1 SSH2 SSH3 ST13 STAG1 STAT1 STAT2 STAT3 STAT4
STAT5A STAT5B STAT6 STK11 STK16 STK17B STK24 STK32B STK32C STK38 STK38L STK4 STK40 STXBP5 STXBP5L SUCLG2 SYK SYNJ1 SYNJ2 SYNJ2BP TAB1 TAC1 TAF6L TAF7 TAF7L
TAMALIN TBC1D2 TBC1D2B TBCB TBCE TBKBP1 TCF12 TCF4 TCIRG1 TEC TELO2 TEN1-CDK3 TENT4A TFRC TGFB1 TGFB1I1 TGFB2 TGFB3 TGFBR3 THEMIS2 TIAM1 TICAM1 TIMM8A TJP1 TLL2
TLN1 TLR1 TLR10 TLR2 TLR3 TLR4 TLR5 TLR6 TLR7 TLR8 TLR9 TMEM38B TNF TNFAIP3 TNFRSF25 TNFSF10 TNFSF11 TNIP1 TNK1 TNK2 TNS1 TNS2 TNS3 TP53 TP53BP2
TP53RK TRAF1 TRAF3 TRAF3IP3 TRAF6 TRAF7 TRAK1 TRAP1 TRIB1 TRIB2 TRIB3 TRIM23 TRIM24 TRPC1 TRPC4 TRPC5 TRRAP TSC22D4 TSSK1B TSSK2 TSSK3 TSSK4 TSSK6 TWIST1 TYK2
TYR TYROBP UAP1 UAP1L1 UBA1 UBA7 UBASH3A UBASH3B UBE2A UBE2B UBE2C UBE2D1 UBE2D2 UBE2D3 UBE2D4 UBE2E1 UBE2E2 UBE2E3 UBE2G1 UBE2I UBE2J1 UBE2K UBE2L3 UBE2L6 UBE2N
UBE2O UBE2R2 UBE2S UBE2T UBE2U UBE2W UBE2Z UBR5 UCK1 UCKL1 UGP2 ULK3 UNC93B1 USH1C USP32 UST UTS2 VAMP3 VAMP5 VAMP7 VAPA VAPB VASP VAV1 VAV2
VAV3 VCL VCP VEGFA VPREB1 VPS35 VRK1 VTN VWF WAS WASF1 WASF2 WASF3 WASL WDFY4 WDR64 WDR81 WDTC1 WHRN XRCC3 YAP1 YES1 YWHAB YWHAE YWHAG
YWHAH YWHAQ YWHAZ ZAP70 ZBTB7B ZC3HAV1 ZFYVE1 ZFYVE19 ZGLP1 ZNF182 ZNF212 ZNF524 ZNF618 ZNF622 ZNF628 ZNF653 ZNF865 ZYX

Kinase: CSK (C-terminal Src kinase)
